# ZBED4 (zinc finger BED-type containing 4)

Organism: Homo sapiens
Source: ChEA3 tissue library, skin
Content: genes co-expressed with the factor in samples of this tissue

Co-expressed genes (300):
SMARCD1, RCC2, RP5-862P8.2, NUP205, SREBF2, MARK1, ILF3, XPR1, ARHGAP19, YWHAG, XPO5, JPT2, SMARCA4, PTBP1, PRRC2A, BCR, CRKL, TCF20, TCF3, DAZAP1, AKAP1, RBM12, MDC1, DSG2, USP10,
RBM38, ANP32A, CMTM4, VAV2, RRP1B, HYOU1, SERBP1, HK1, HNRNPL, JPH1, FAM169A, MAP2K1, TRIM28, KHSRP, PBX2, CCNJ, CNOT1, ARVCF, PROSER1, QSOX2, SOCS7, NUP153, XPO1, CBX2, PLS1,
HNRNPK, HIRA, GTPBP1, CEP85, RNF44, EPHB4, PTPRF, ACACA, ZNF609, AMER1, SMARCC1, KDM1A, KDM5C, SAFB, RFWD3, PDE9A, UBQLN1, G3BP2, UBN1, CAD, WDR82, ANAPC1, ARF3, MTOR, NUP188,
MTA1, BAHD1, CAMSAP1, WDR5, CKAP5, FLNB, ATP2A2, RP11-667M19.9, PLEKHA8, TTLL12, HMGN1, EXTL3, NOP9, PPP1R26, CELSR3, AXIN1, KLHL25, LPCAT1, SINHCAF, FBXL19, ZNF664, EIF4G1, DIAPH1, MMP15, PELP1,
PPP3R1, GNB1, SSRP1, FAM168B, SLC16A9, CCAR2, RPS6KA1, HIC2, LMNB1, AFDN, MEX3C, SLC38A1, PLCG1, HNRNPAB, XPO7, B4GALNT4, CD24, DCAF15, PRPF8, MTA2, CTC-281F24.5, GCN1, EEF2, YBX1, CERS6,
USP7, MAP3K9, NEMP1, MEX3A, SRSF1, ATP13A2, AGPAT5, CHD4, EWSR1, KIFC1, LSM14B, FOXK2, DEPDC1B, MAML1, SLC7A5, BAG6, RP11-562I5.1, NSUN2, STK26, CHERP, NALF2, BAIAP2L1, BCL9, SLC45A3, GTF3C4,
BAZ2A, CELF1, HNRNPM, SQLE, CHD8, LLGL1, FUBP3, CLSTN1, DDR1, NEURL4, STRN4, ARHGEF18, MARS2, ICE1, UBA2, CARD11, CBL, RCOR2, RNF145, NACC1, RPRD1A, PAWR, KHDRBS1, FNBP1L, GOLGA2P7,
PRRC2B, INCENP, CTBP2, TAF15, AP2B1, GTF3C1, SF1, C11orf42, RAC3, AGRN, FKBP4, PODXL2, UBA1, HNRNPUL1, NCKAP1, ATXN7L3, VARS1, RTN4R, PDE7A, DHX34, STK35, NUCLEOLIN, CDC25A, SMARCA5, APP,
MCL1, MARK2, HTR7, VWDE, ZBTB12, SMARCB1, POLR1A, BRSK2, DDX21, PHF21B, COL4A6, MIB1, GANAB, TRAP1, DISP3, GALNT7, ATXN2L, NUCKS1, NCAPG2, ZNF48, SF3A1, HCFC1, RP11-250H24.2, N4BP3, MAP7,
KLHL23, NOMO1, LARS1, SMC1A, PLEKHG3, TCOF1, ZNF204P, SNRNP200, PCDHAC1, DYNLL2, HDAC2, CNNM4, STRBP, ZNF687, TRAF4, HSPA9, LAPTM4B, SEL1L3, LRIG1, LRPPRC, TDRP, TRAPPC10, SEC16A, CDK18, LONP1,
EPHA2, ATXN1L, TOP1, ITGA3, KIF21B, SLC16A1, NUFIP2, PDIA3, F11R, PARP1, UBE3C, DHCR24, UBE2O, HSPA4, TTLL4, CELSR1, PKP2, SPINDOC, CORO2A, SND1, DTNB, PPM1G, NUP210, CDH1, SLC2A1,
NKX1-2, JARID2, SMG5, IPO7, WBP11, EPCAM, ACLY, SF3B3, SAP130, KIF5C, GRB10, PIP5K1A, OGDHL, CHD7, RGP1, HMGB3, STK39, CARM1, GATAD2A, CAPRIN1, ATP11A, GMEB2, GALNT3, EIF3B, HK2
